cholinesterase activity
Xenopus tropicalis, Gene Ontology annotations

Catalysis of the reaction: an acylcholine + H2O = choline + a carboxylic acid anion.

Identifier: GO:0004104
Parent terms: is a carboxylic ester hydrolase activity
Child terms with annotated genes: acetylcholinesterase activity (4)
Aspect: molecular function
Evidence codes: IEA electronic annotation

Genes annotated directly: enables, IEA (4):
- ache (acetylcholinesterase (Cartwright blood group))
- bche (butyrylcholinesterase)
- bchel (butyrylcholinesterase like)
- LOC100494295 (cholinesterase)
